Organism: Danio rerio
Source: Alliance of Genome Resources curated wild-type expression
Aspect: zebrafish anatomy

Genes expressed here (1):
- tnnt2c (troponin T2c, cardiac): (Segmentation:14-19 somites, RNA in situ)

Structure: medial migration pathway mesenchyme
Identifier: ZFA:0000786
Parent terms: is a portion of tissue; part of mesenchyme derived from trunk neural crest
